Set: N-acyltransferase activity (GO:0016410)
Species: Saccharomyces cerevisiae
Database: YeastEnrichr library GO Molecular Function 2018
Set type: genes annotated to a Gene Ontology molecular function

Genes (12):
ATF1, ATF2, GNA1, HPA2, HPA3, LAC1, LAG1, LIP1, NMT1, PBI1, SLI1, YPC1
